MP:0009395 increased nucleated erythrocyte cell number
Mus musculus, Enrichr library MGI Mammalian Phenotype 2017

Set type: genes associated with a phenotype

Genes (40):
Ank1 Capns1 Ccbe1 Chordc1 Dnase2a Dph1 E2f4 Fermt3 Hbb-b1 Ifng Igf2r Ikzf1 Il6st Jmjd6 Jun Kat6a Klf1 Klf2 Lig1 Med1 Myb Ncor1 Nfe2l1 Pdgfrb Pklr
Pknox1 Plvap Runx1 Runx2 Sin3b Slc20a1 Slc4a1 Slc4a4 Slc7a1 Socs3 Spta1 Sptb Tmod3 Ufl1 Zfp36l2
